Organism: Homo sapiens
Source: ChEA3 tissue library, cervix
Content: genes co-expressed with the factor in samples of this tissue

Co-expressed genes (300):
PGCKA1 ZNF761 GALNT16 CCDC192 RPL23AP87 MALRD1 BMS1P17 RUNDC3A FER1L5 ATP2C2 CFAP91 RHBDL2 BEND7 FGD5 IQANK1 GBGT1 UHRF2P1 MTLN VXN ACSM3 HDAC9 NUDT7 LRRD1 CTD-2331H12.8 FAM153A
PLA2G15 ACYP2 AC243587.1 HMGN2P5 OVOL1 AC005154.7 RP11-274B21.12 RPH3AL AAMDC ZNF969P SLC25A34 RP11-568K15.1 CTD-3088G3.8 GPR63 H3C6 BMP4 KCNE3 SCEL ELN MRPS31P5 ZNF345 LINC00674 CHFR SCNN1G PLD5
FAM110A B3GALT1 ADCY1 TUBBP5 ADH1B CBY1 PRSS3 PREX2 RSU1P2 ZNF718 PRSS3P2 UPK1A ZNF573 RP11-756A22.7 MALL FAR2 UBE2Q2P2 LCE3A ABTB3 KIF27 COCH TPRG1 IGKV1-35 SLC34A2 ROCK1
DNAI4 PCDHA12 MYOZ3 RP13-644M16.4 AC007040.11 IVL VN1R40P ASRGL1 RP11-74M13.6 FABP5P7 RP11-111F5.5 LRRC8B VN1R34P POLD4 DGCR5 TMEM265 RPL23AP53 ACMSD OR1R1 HERC2P4 ZNF765 FOXA2 RP11-506B6.7 MED28P8 RP11-502F1.2
SAA2 ANG TTC6 KIAA0040 FAM166AP4 TRBV11-3 KCTD1 RP11-241I20.4 OR2AT1P RPS9P1 USP17L1 CHMP4A ZNF876P ZNF174 OR10G2 RP11-179A10.3 AC027612.6 TRAJ54 ZNF28 LMCD1 MAL2 CNIH3 IL9R RP11-368M16.7 RP11-212D3.2
AC000095.12 TEN1 SLC25A51 RP11-6L6.2 ZNF256 RP11-330M2.4 CDC42EP3 AC007237.2 SAA1 FRG1HP OR5H6 ZFP90 P2RY1 ZNF154 GUCY1A1 ARSLP1 SPTLC1P1 RAET1L PEX5L PAIP2 GJB4 RP11-1267H10.4 NLRP3P1 RPS10P2 TCTN2
RP11-143N13.4 OR7E140P DEFA5 FGF11 R3HDM2 PPP1R2P5 ZDHHC20 ZNF470 AC087499.9 AL135791.1 ZFP92 ZNF845 GRIN2A RP11-204M4.2 ZNF137P VENTXP7 ZNF829 ZNF550 HOXB13 TAL1 PRSS3P3 RNF32 CSNK2A3 RP11-255H23.2 CIDEC
OR8B10P OR2A25 ZNF141 AP003419.11 MTURN AC171558.2 AC171558.1 RAB40B OR51C1 TMEM191A RPS10P14 HOXB2 CREB1 RP11-453E17.3 ZNF525 AC098826.5 RPSAP35 RP11-104G3.2 RAB3D TP53TG3D EXO5 APBA1 RP11-132M7.2 CCND2P1 NPIPA8
TRAJ37 AGAP7P FAM25G ANKRD6 SYNJ2BP-COX16 TBC1D14 CTNNBIP1 ZNF625 ZNF702P NXF2 ANO1 OR10Y1P ZNF883 CTC-352P4.1 OR5BC1P RP11-815I9.3 RP11-794P6.2 RP11-583F24.7 RP11-1223D19.2 AC244489.1 UGT2B17 OR5B10P RP11-294C11.1 ZNF790 CLSTN2
TPTEP1 BRWD1P2 RP11-351O2.2 MYADM CYP4A27P AC007327.6 OSTN GTF2IP12 KCNN3 DASS-23B5.1 MRPS31P4 MGAT2 UGT2B7 HNRNPA1P62 RP1-37E16.12 APOBEC3F CEP164P1 CH17-212P11.5 RP11-467J12.4 OR5AH1P ADIRF C11orf97 RPS4Y1 RP11-294C11.3 RP11-350E12.6
SEPTIN7P6 TEX21P LILRP2 FMO2 GRM5 ZNF583 SCIMP ZNF839 MMP24OS LCE3D OR4N3P RP11-402P6.9 RCAN3 IFT38 NCOR1P1 FLG TRGV3 KIZ CTD-2302A16.2 VN1R37P DNAAF4 PLEKHG4B TFF3 RP11-241I20.5 ADIPOQ
THBS4 MOCS1 RPS21P4 RP11-755J8.1 CLCP1 FAM90A1 CLCA4 CYP4F25P NT5C1B SIAH1 TMEM61 CLCA1 RPL13 RP11-294C11.11 AGAP9 CTD-2666L21.1 SLC30A5 TMEM191C CTC-312O10.2 ST3GAL1P1 TMEM256-PLSCR3 TPTE2P1 OR1H1P RP11-294C11.9 XKR5

Transcription factor: MYB (MYB proto-oncogene, transcription factor)
